Organism: Homo sapiens
Source: Alliance of Genome Resources disease annotations
Evidence codes: IAGP association of genotype and phenotype

Associated genes (1):
- MAPKAPK3 (MAPK activated protein kinase 3): implicated, IAGP

Disease: patterned macular dystrophy 3
A patterned macular dystrophy characterized by a 'dry desert land' pattern of the fundus, involving the posterior pole initially and progressing from the temporal fovea to the periphery of the retina developing in the fourth or fifth decade of life that has material basis in heterozygous mutation in the MAPKAPK3 gene on chromosome 3p21.
Identifier: DOID:0060865
Synonyms: MAPKAPK3-RELATED CONDITION; MARTINIQUE CRINKLED RETINAL PIGMENT EPITHELIOPATHY; MDPT3
Parent terms: is a patterned macular dystrophy
